GO term: positive regulation of T-helper 17 type immune response
Species: Bos taurus
Database: Gene Ontology annotations
Description: Any process that activates or increases the frequency, rate or extent of T-helper 17 type immune response.
Identifier: GO:2000318
Synonyms: positive regulation of Th17 immune response
Parent terms: is a positive regulation of adaptive immune response based on somatic recombination of immune receptors built from immunoglobulin superfamily domains; is a regulation of T-helper 17 type immune response
Regulates: positively regulates T-helper 17 type immune response
Child terms with annotated genes: positive regulation of T-helper 17 cell differentiation (4)
Aspect: biological process
Evidence codes: IEA electronic annotation; ISS sequence or structural similarity

Genes annotated directly (4):
- CLEC6A (C-type lectin domain containing 6A): involved in, ISS
- IL23A (interleukin 23 subunit alpha): involved in, IEA
- CLEC7A (C-type lectin domain containing 7A): involved in, ISS
- CARD9 (caspase recruitment domain family member 9): involved in, IEA

Further genes annotated to more specific terms (3):
BRD2, EP300, NFKBIZ
